# Flumazenil

Organism: Homo sapiens
Source: Harmonizome dataset DrugBank Drug Targets
Set type: drug
Association: protein-drug associations by manual literature curation
Measurement: association by literature curation

A 1,4-benzodiazepine that has formula C15H14FN3O3. (Chemical Entities of Biological Interest Ontology, CHEBI_5103)

Genes (16):
- GABRG1 (gamma-aminobutyric acid type A receptor subunit gamma1)
- GABRQ (gamma-aminobutyric acid type A receptor subunit theta)
- GABRB2 (gamma-aminobutyric acid type A receptor subunit beta2)
- GABRA2 (gamma-aminobutyric acid type A receptor subunit alpha2)
- GABRA1 (gamma-aminobutyric acid type A receptor subunit alpha1)
- GABRB3 (gamma-aminobutyric acid type A receptor subunit beta3)
- GABRD (gamma-aminobutyric acid type A receptor subunit delta)
- GABRA3 (gamma-aminobutyric acid type A receptor subunit alpha3)
- GABRG2 (gamma-aminobutyric acid type A receptor subunit gamma2)
- GABRE (gamma-aminobutyric acid type A receptor subunit epsilon)
- GABRA6 (gamma-aminobutyric acid type A receptor subunit alpha6)
- GABRP (gamma-aminobutyric acid type A receptor subunit pi)
- GABRB1 (gamma-aminobutyric acid type A receptor subunit beta1)
- GABRG3 (gamma-aminobutyric acid type A receptor subunit gamma3)
- GABRA4 (gamma-aminobutyric acid type A receptor subunit alpha4)
- GABRA5 (gamma-aminobutyric acid type A receptor subunit alpha5)

Link: http://www.drugbank.ca/drugs/DB01205
